Buschke Lowenstein tumor
Homo sapiens, Enrichr library Rare Diseases AutoRIF ARCHS4 Predictions

Set type: genes associated with a disease
Resource: https://amp.pharm.mssm.edu/geneshot/

Genes (200):
ADGRE3, NCF1, FCN1, SMAP2, MPEG1, STAT6, STXBP2, PTPRC, PROK2, ARAP1, FYB1, NAMPT, CEACAM3, LILRA6, HK3, DOK3, MMP25, LCP1, SMCHD1, LRRK2, LRRC25, TREML2, THEMIS2, CSF3R, TLR8,
ALOX5, LYN, ARHGAP45, OSCAR, ARHGAP30, TCIRG1, RESF1, APOBR, MAP3K3, TXNIP, IL1R2, SIGLEC9, PADI4, SORL1, LIPN, PLBD1, SHKBP1, NCF4, NIBAN1, TBXAS1, NOD2, CHST15, RASSF5, RXRA, TLR6,
LILRA1, HSD17B11, TLR1, RASGRP4, DOCK8, ARHGAP27, LILRB3, MSRB1, ARHGAP9, ABTB1, HRH2, CYP4F3, FPR1, SLC12A6, VNN2, GPSM3, CFP, CSF2RB, HLA-C, LRG1, GLT1D1, PTAFR, FGR, ADGRE5, ITGAX,
NBEAL2, IRAK3, SELL, CASP4, CR1, AP5B1, C19orf38, FRAT1, PRKCD, CXCR1, VSIR, PLXNC1, CD302, DPEP2, TMEM154, HLA-E, MXD1, APBB1IP, STEAP4, HAL, BCL6, LTB4R, IL17RA, SIGLEC14, TREM1,
PTPN6, CD300LB, RASSF2, NADK, PIK3CD, CORO1A, NLRC4, CYTH4, SPI1, FAM157A, ZDHHC18, CTSS, P2RY13, CLEC4E, GBP2, MNDA, R3HDM4, GRK2, RPS6KA1, CLEC7A, HCK, AQP9, JAML, TMEM71, ACSL1,
TRIM25, AC018755.18, S100A9, SIRPB1, CLEC4D, LITAF, HLA-B, MYD88, RASSF3, NCF2, HCLS1, GMIP, ITGAM, CMTM6, ARHGAP25, PYGL, BST1, FCGR3B, MAPK14, SLC46A2, ATG16L2, IGF2R, UNC13D, EVI2B, MCL1,
RIPOR2, TNFRSF10C, CDC42SE1, SECTM1, SSH2, OGFRL1, LILRA2, FGD3, IQGAP1, FFAR2, ADAM8, CXCR2, SIGLEC5, RIN3, NCF1B, SIRPB2, VASP, TLR2, EFHD2, KCNE3, C5AR1, S100A8, ADGRG3, WIPF1, FPR2,
AOAH, TLR4, SELPLG, IL6R, DENND3, CCR3, DYSF, NFAM1, XPO6, MYO1F, CPPED1, FMNL1, CLEC12A, GLIPR2, ARRB2, RGS14, FGL2, WAS, CTDSP1, RNF149, ICAM3, ITM2B, MEGF9, PLCB2, S100A12
